negative regulation of transforming growth factor beta receptor signaling pathway (GO:0030512)
Danio rerio, FishEnrichr library GO Biological Process 2018

Set type: genes annotated to a Gene Ontology biological process

Genes (12):
ids, ppm1bb, skia, skib, skila, skilb, skor1a, skor1b, skor2, tdp2b, wfikkn2a, wfikkn2b
